Gene list: PMC3672751-bcr3403-S15.XLS-up In 4 datasets-Genes Upregulated In Basal Tumours In 3 Human Breast Cancer And Mouse Brca1- - Datasets
Species: Homo sapiens
Database: Enrichr library Rummagene signatures
Study: PMC3672751
Set type: gene sets mined from supplementary tables of open-access papers
Resource: https://rummagene.com/

Labelled up (28):
IGF2BP3, C1QB, CD38, HAPLN1, NCAM1, KIF1B, EPHA4, CORO1A, GNGT2, RASGRP3, TUBB3, TYROBP, BCL11B, SOX11, GIMAP4, PCDH17, NRP2, DPYSL4, PAQR8, GNB4, CD40, FLI1, ELAVL2, LAPTM5, KCNE3,
FABP7, DNMT3A, CRABP1
